Gene list: Succinyl-CoA:3-oxoacid CoA transferase deficiency ORPHA:832
Species: Homo sapiens
Database: Enrichr library Orphanet Augmented 2021
Set type: genes associated with a disease
Resource: http://www.orphadata.org/

Genes (101):
ABCE1 ADAM22 ANKRD13C ANP32E AP3M2 API5 ARL6 ATXN10 BBS7 BICD1 CAND1 CCDC136 CCT8 CDC7 CKAP5 COPS4 COPS8 DDHD2 DDX1 DDX24 DHX9 DLAT DNM1L DPY19L2 DROSHA
EFCAB7 EID1 EIF3EP1 ENOPH1 EPRS1 FAHD2B FARSB GLMN GNPDA2 HBS1L HLTF HNRNPDL HNRNPR HSF2 HSP90AB1 HTATSF1 IARS1 ICE1 IPO5 KCNIP4 LANCL1 LARS1 LDHB LRPPRC LRRC40
MATR3 MBLAC2 MDH1 MRPS27 MSH2 MTMR2 MTREX NAE1 NAP1L4 NCBP1 NUDT21 NUP133 NUP93 OBI1 ORC3 OXCT1 PARP1 PFKM PIGK POLA1 POLR2B PREPL PSIP1 RANBP6 RBBP4
RPSAP41 RRM1 SACS SEPTIN7 SERBP1 SLC25A12 SLC25A36 SLC25A46 SMARCAD1 SMC2 STMN1 SUB1 SUCLA2 SUPT16H TAF9B TBC1D19 TMEM237 TRUB1 TSLIG3B UBR7 UCHL5 USP1 ZFR ZNF184 ZNHIT6
ZRANB2
